Organism: Homo sapiens
Source: Enrichr library lncHUB lncRNA Co-Expression
Set type: genes whose expression correlates most with the named gene across public RNA-seq samples
Resource: https://amp.pharm.mssm.edu/lnchub/

Genes (100):
HNF1A, CPB2, CCL15, ACOT6, GC, ARSL, PCYT2, SLC2A2, CPN2, MTARC2, TMCO6, PXMP2, KLC4, GPRC5C, SEC16B, ABHD14B, ITIH4, RTP3, AMBP, GJB1, ABCG8, FGGY, LRRC2, F12, TST,
F11, AGXT, F2, GLYCTK, RNF128, HJV, ADH6, APOB, MPST, PAQR9, PECR, FOXA2, SLC25A42, CRIPTO, PPARA, PKLR, CHN2, SLC38A4, MST1, ALB, ACOX2, ITIH1, HACL1, TLCD4, UPB1,
TPMT, ABCC6, F7, PCK2, ITIH3, SERPIND1, APOH, ACBD4, PHYH, RBP4, MARVELD2, A1CF, ABCG5, ZNF563, THNSL1, PLA2G12B, OXER1, SIRT5, KNG1, SCLY, SLC38A3, HSD17B8, HNF4A, OXSM, NR1I2,
HDHD3, PROC, BEND7, F13B, CMTM8, ASGR1, SNTB1, C12orf43, CHST13, MLXIPL, CLYBL, MOGAT3, PIPOX, SLC22A25, GOLT1A, NAGS, PCBD1, RAB17, RORC, MBNL3, CFHR2, PANK1, AMT, RPP14, HMGCL

Gene set: LRRC2-AS1
